M1 macrophage, Malignant pleural effusion
Homo sapiens, CellMarker 2.0

Cell Ontology: CL:0000863
Papers: Single-cell analysis of diverse immune phenotypes in malignant pleural effusion. Nature communications 2021 (PMID 34795282)
Tissue: Malignant pleural effusion
Condition: normal

Marker genes (2):
- CCL5 (C-C motif chemokine ligand 5): experiment (PMID 34795282)
- STAT1 (signal transducer and activator of transcription 1): experiment (PMID 34795282)
